microRNA set: CDC42BPG
Species: Homo sapiens
Database: miEAA, miRTarBase mature

microRNAs (7):
hsa-miR-1306-5p, hsa-miR-337-3p, hsa-miR-3667-3p, hsa-miR-202-5p, hsa-miR-4436b-5p, hsa-miR-3927-5p, hsa-miR-6734-3p
